Organism: Homo sapiens
Source: Enrichr library Orphanet Augmented 2021
Set type: genes associated with a disease
Resource: http://www.orphadata.org/

Genes (101):
- ABCE1 (ATP binding cassette subfamily E member 1)
- ABRAXAS2 (abraxas 2, BRISC complex subunit)
- AGFG1 (ArfGAP with FG repeats 1)
- ALG10 (ALG10 alpha-1,2-glucosyltransferase)
- ALKBH8 (alkB homolog 8, tRNA methyltransferase)
- AP4E1 (adaptor related protein complex 4 subunit epsilon 1)
- ATF1 (activating transcription factor 1)
- ATP13A3 (ATPase 13A3)
- ATR (ATR checkpoint kinase)
- BORA (BORA aurora kinase A activator)
- CARNMT1 (carnosine N-methyltransferase 1)
- CBFB (core-binding factor subunit beta)
- CCNT1 (cyclin T1)
- CHAC2 (ChaC glutathione specific gamma-glutamylcyclotransferase 2)
- CHD1 (chromodomain helicase DNA binding protein 1)
- CHUK (component of inhibitor of nuclear factor kappa B kinase complex)
- CNTF (ciliary neurotrophic factor)
- CUL2 (cullin 2)
- DDX20 (DEAD-box helicase 20)
- DDX21 (DExD-box helicase 21)
- DIS3 (DIS3 exosome endoribonuclease and 3'-5' exoribonuclease)
- ERCC8 (ERCC excision repair 8, CSA ubiquitin ligase complex subunit)
- ERI1 (exoribonuclease 1)
- EXOC8 (exocyst complex component 8)
- FAM91A1 (family with sequence similarity 91 member A1)
- FANCB (FA complementation group B)
- FANCM (FA complementation group M)
- FASTKD3 (FASTK mitochondrial RNA regulator 3)
- FBXO28 (F-box protein 28)
- GABPA (GA binding protein transcription factor subunit alpha)
- HSPA14 (heat shock protein family A (Hsp70) member 14)
- INTS13 (integrator complex subunit 13)
- INTS7 (integrator complex subunit 7)
- IPMK (inositol polyphosphate multikinase)
- KBTBD8 (kelch repeat and BTB domain containing 8)
- KLHL15 (kelch like family member 15)
- LIG4 (DNA ligase 4)
- LIN54 (lin-54 DREAM MuvB core complex component)
- LIN9 (lin-9 DREAM MuvB core complex component)
- LRRC40 (leucine rich repeat containing 40)
- LTN1 (listerin E3 ubiquitin protein ligase 1)
- LYSMD3 (LysM domain containing 3)
- MAK16 (MAK16 homolog)
- MASTL (microtubule associated serine/threonine kinase like)
- MCMBP (minichromosome maintenance complex binding protein)
- MIER3 (MIER family member 3)
- NBN (nibrin)
- NEDD1 (NEDD1 gamma-tubulin ring complex targeting factor)
- NIPA2 (NIPA magnesium transporter 2)
- NOC3L (NOC3 like DNA replication regulator)
- NRAS (NRAS proto-oncogene, GTPase)
- NSUN3 (NOP2/Sun RNA methyltransferase 3)
- NUP153 (nucleoporin 153)
- NUP54 (nucleoporin 54)
- NUP58 (nucleoporin 58)
- OBI1 (ORC ubiquitin ligase 1)
- OTUD6B (OTU deubiquitinase 6B)
- PALB2 (partner and localizer of BRCA2)
- PDSS1 (decaprenyl diphosphate synthase subunit 1)
- POLR2B (RNA polymerase II subunit B)
- PPP4R2 (protein phosphatase 4 regulatory subunit 2)
- PRMT3 (protein arginine methyltransferase 3)
- PRPF18 (pre-mRNA processing factor 18)
- R3HCC1L (R3H domain and coiled-coil containing 1 like)
- RAD18 (RAD18 E3 ubiquitin protein ligase)
- RB1 (RB transcriptional corepressor 1)
- RBBP8 (RB binding protein 8, endonuclease)
- RBM27 (RNA binding motif protein 27)
- RECQL (RecQ like helicase)
- RIOK2 (RIO kinase 2)
- RNGTT (RNA guanylyltransferase and 5'-phosphatase)
- RPAP3 (RNA polymerase II associated protein 3)
- SASS6 (SAS-6 centriolar assembly protein)
- SCYL2 (SCY1 like pseudokinase 2)
- SENP1 (SUMO specific peptidase 1)
- SHLD2 (shieldin complex subunit 2)
- SIRT1 (sirtuin 1)
- SOCS4 (suppressor of cytokine signaling 4)
- SPRTN (SprT-like N-terminal domain)
- SPTY2D1 (SPT2 chromatin protein domain containing 1)
- SUZ12 (SUZ12 polycomb repressive complex 2 subunit)
- TAF1A (TATA-box binding protein associated factor, RNA polymerase I subunit A)
- TAF1B (TATA-box binding protein associated factor, RNA polymerase I subunit B)
- TAF2 (TATA-box binding protein associated factor 2)
- TAF5 (TATA-box binding protein associated factor 5)
- TBK1 (TANK binding kinase 1)
- TFAM (transcription factor A, mitochondrial)
- TGDS (TDP-glucose 4,6-dehydratase)
- TOPBP1 (DNA topoisomerase II binding protein 1)
- USP1 (ubiquitin specific peptidase 1)
- USP38 (ubiquitin specific peptidase 38)
- UTP15 (UTP15 small subunit processome component)
- WAPL (WAPL cohesin release factor)
- WASHC4 (WASH complex subunit 4)
- WDR36 (WD repeat domain 36)
- XRCC4 (X-ray repair cross complementing 4)
- XRN2 (5'-3' exoribonuclease 2)
- ZBTB6 (zinc finger and BTB domain containing 6)
- ZNF92 (zinc finger protein 92)
- ZUP1 (zinc finger containing ubiquitin peptidase 1)
- ZW10 (zw10 kinetochore protein)

Gene set: Fetal encasement syndrome ORPHA:465824
